# Charcot-Marie-Tooth disease type 4E

Organism: Homo sapiens
Source: GenCC gene-disease validity submissions

Genes (1):
- EGR2 (early growth response 2): limited (autosomal recessive, Ambry Genetics); strong (autosomal recessive, Labcorp Genetics (formerly Invitae)) PMID:7935840 PMID:9537424; supportive (autosomal recessive, Orphanet) PMID:20301641; definitive (autosomal recessive, G2P)

Identifier: MONDO:0011527
